SRY (sex determining region Y)
Homo sapiens, ChEA3 tissue library, endocrine glands

Content: genes co-expressed with the factor in samples of this tissue

Co-expressed genes (299):
RP11-126O22.11, OR7E105P, SPACA1, ADORA2BP1, NPAP1P6, CICP8, OR4A16, MTND1P20, RFPL4AP1, GAGE12C, GAGE12D, DNM1P49, SMPD4P2, SSU72L5, SSU72P6, CALHM3, TTC39DP, SLC6A19, RP11-219G17.6, SLC22A14, RP11-163O19.11, HMX2, KRT18P39, OR11K2P, CEACAM18,
UCMA, IL13, AC006509.4, TPT1P11, SSU72L4, PRR30, CICP23, OR2M5, RP11-716A19.3, AIFM1P1, AC010522.1, RP11-1060J15.5, RP11-89B16.2, RP11-564C4.4, POM121L12, NBPF7P, KARS1P1, RP11-345P4.11, PGAM4P2, CTC-360J11.4, OR2J4P, RP11-216N14.5, RP11-536P16.4, TTTY25P, KIR3DP1,
BCRP6, THUMPD1P1, AK4P5, OR2M7, CICP11, RP11-433P17.1, KRT74, FECHP1, AP000350.8, RP11-344L13.1, UNC93B2, CYP2A7P1, AKR1B1P6, TRIM43, AC092159.1, TSBP1, AC011406.2, TRBV7-9, GOLGA8EP, TMEM256P1, KRT17P1, RP11-414H17.2, RP11-536P16.8, CYP2C59P, FO538757.2,
CT45A1, FAM90A17, RP11-347C12.12, AC009237.10, KRTAP10-3, RP11-90H3.1, KRTAP10-7, USP17L22, PDLIM1P3, PRAMEF6, PRELID3BP10, RP11-241F15.5, CTC-523E23.10, POTED, RP11-4M23.4, CTD-3148I10.9, CICP22, AC007322.3, AC010141.1, HMGN2P30, RP11-56P9.10, KRTAP6-3, CIMAP1D, SP9, VSTM2B,
CFAP77, IGLV3-13, USP17L16P, SLC32A1, KIR2DS4, RP11-371E8.2, RP13-1056D16.2, YPEL5P2, TECRP2, AC069282.6, RP1-290I10.2, RBPJP6, SPACA3, RPL7P25, CTD-3236F5.1, RP11-356C4.6, RP11-1378G18.1, RPL23AP4, NUDT19P5, ZFRP1, RP11-293B20.2, H2BW2, RNF151, IMPDH1P11, RP11-640N20.8,
RPS24P16, KRT8P40, PYDC1, CTB-96E2.2, HTR4, RP11-281O15.7, MRPS31P1, MAGEB6B, OR1X5P, S100A7A, GOLGA8DP, MARK2P15, CUBNP1, ANKRD26P3, KRT18P50, MTATP6P30, ODF4, GRPEL2P3, CH507-152C13.4, PSMC1P13, TBC1D21, SLC28A1, DCAF13P2, RP11-129B9.2, TUBB8P3,
HNRNPH1P2, AC006461.2, RP11-382J24.2, ADAM6, PIEZO1P2, UROC1, BX072566.1, PLPPR5, ABCD1P2, CHRNA2, PGLYRP1, FAM90A5, AL133244.1, RP11-467J12.2, PURG, ABC14-864958H18.2, RP11-883G10.1, KB-1396H2.2, SHMT1P1, SLC22A8, RP11-528A4.3, KRT16P1, SPATA8, HAPLN4, SPATA31E1,
GOLGA2P8, RPS4XP19, PRDM9, MTND2P13, PDCD6IPP1, MTCO3P30, AKR1C8, MYBPHL, ELMO2P1, GLDCP1, RP11-302F12.2, RP11-333A23.2, RP11-400K9.2, RP11-708L7.9, EOMES, CICP26, XRCC6P4, MARCKSL1P1, SEPTIN7P1, FIG4, WFIKKN1, KCNV2, BCRP7, RP11-4K3__A.3, KIR3DL1,
RP11-674I16.1, RP11-745H7.1, TERF1P5, GOT2P2, CAPN14, UOX, OR2F1, RP1-232L24.4, PROX2, RP11-5N19.3, ANKRD53, THAP12P5, WFDC12, PRR23B, RP11-104C4.2, PUDPP2, RP1-102E24.9, AC010150.1, RP11-262H14.5, GPR32P1, RP11-667F9.1, TYW3, CTD-3187F8.12, CCDC87, KRT25,
LLNLR-276E7.1, RPS18P9, KRT18P24, RP11-102M11.1, SUMO1P2, RP11-440J4.2, RP11-115A14.1, SEPHS1P1, RP11-288K12.1, LAIR2, REXO1L6P, RP11-178H8.3, MESP1, RPL4P4, RABIF, KISS1R, TMBIM7P, FOXD4L5, TRIL, MTCYBP14, HSPD1P10, LINC02881, KB-226F1.5, USP17L9P, RFX8,
AK6, LILRA1, DNM1P34, FZD9, FAM90A14, OR8D2, POLG2, PRPSAP2, CPB2, RPL36AP15, CTC-451A6.5, RP11-632K20.6, OR6C72P, FAM90A12, KCTD6, PDE6H, TAS1R1, DNM1P31, GFRA3, RP11-144O23.22, RWDD4, NIPSNAP3A, KRTAP10-11, GSTA10P, CABP1,
PTMAP3, CFAP100, FCGR3B, NPY2R, GALR3, PNPLA8, FOLH1B, RP11-548K12.1, EEF1E1-BLOC1S5, GAPDHP48, HPSE2, GNAQP1, EGR4, KRR1P1, TSN, AC064836.3, ZNF559, OR2L8, HRH3, VPS45, EDAR, SMPD4P1, FAM201B, PHB1P15
